microRNA set: MAML2
Species: Homo sapiens
Database: miEAA, miRTarBase mature

microRNAs (6):
- hsa-miR-205-5p
- hsa-miR-218-5p
- hsa-miR-335-5p
- hsa-miR-3605-3p
- hsa-miR-6715b-3p
- hsa-miR-6868-3p
